Chromosome
Homo sapiens, Enrichr library Jensen COMPARTMENTS

Set type: proteins located in a subcellular compartment
Resource: http://compartments.jensenlab.org/

Genes (868):
ACD, ACTB, ACTL6A, ACTR5, ACTR8, ADD3, AFF4, AGO3, AHCTF1, AKAP8, AKAP8L, ALKBH1, ANAPC16, ANKRD17, ANKRD2, ANP32E, APC, APEX1, APLF, APTX, AR, ARID1A, ARRB1, ASF1A, ASF1B,
ASH1L, ASH2L, ASXL1, ATF2, ATR, ATRX, AURKA, AURKB, AURKC, BAHCC1, BAHD1, BANF1, BAZ1B, BAZ2A, BCAS3, BEND3, BIRC2, BIRC5, BLM, BOD1, BOD1L1, BOD1L2, BRCA1, BRCA2, BRD4,
BRD8, BRMS1, BRMS1L, BUB1, BUB1B, BUB3, CALCOCO1, CAPN2, CBX1, CBX2, CBX3, CBX5, CBX6, CBX7, CBX8, CCAR2, CCDC137, CCNB1, CCNB1IP1, CCND2, CDC45, CDC73, CDCA2, CDCA5, CDCA8,
CDK1, CDK2, CDK4, CDKN2A, CDX2, CEBPB, CENPA, CENPB, CENPC, CENPE, CENPF, CENPH, CENPI, CENPK, CENPL, CENPM, CENPN, CENPO, CENPP, CENPQ, CENPS, CENPT, CENPU, CENPV, CENPW,
CFDP1, CHAF1A, CHAF1B, CHAMP1, CHD4, CHD5, CHEK1, CHMP1A, CHRAC1, CHTF18, CHTF8, CITED2, CKAP5, CLASP1, CLASP2, CLIP1, CLOCK, CNOT12, COPS9, CREB1, CREBBP, CSNK1A1, CSNK2A1, CTC1, CTCF,
CTNNB1, CTR9, DAXX, DCLRE1A, DCLRE1B, DCLRE1C, DCTN1, DCTN2, DCTN3, DCTN5, DCTN6, DDB1, DDX11, DDX18, DDX27, DDX6, DFFA, DFFB, DHX36, DLX5, DMAP1, DMC1, DNA2, DNMT1, DNMT3A,
DNTT, DOT1L, DPF2, DPY30, DSCC1, DSN1, DTL, DVL3, DYDC1, DYDC2, DYNC1I1, DYNC1LI1, DYNLL1, DYNLT3, E2F1, E2F4, ECD, EED, EHMT1, EHMT2, EID3, ELL, EME1, EME2, ENC1,
EP400, ERCC1, ERCC4, ERCC6L, ESCO1, ESCO2, ESR1, ETV3, EXOSC10, EXOSC3, EXOSC4, EXOSC5, EXOSC9, EZH2, FAAP20, FAM111A, FANCD2, FBH1, FBL, FBXO11, FBXO28, FEN1, FIGNL1, FKBP6, FLNA,
FMR1, FOXC1, FOXD3, FOXH1, FSAF1, GABPA, GAR1, GATA3, GATAD2B, GINS1, GINS2, GINS4, GPATCH11, GTPBP10, H1-0, H1-1, H1-10, H1-2, H1-3, H1-4, H1-5, H1-6, H1-7, H1-8, H2AB1,
H2AB3, H2AC1, H2AC11, H2AC12, H2AC13, H2AC14, H2AC15, H2AC16, H2AC17, H2AC18, H2AC20, H2AC21, H2AC25, H2AC4, H2AC6, H2AC7, H2AC8, H2AJ, H2AP, H2AX, H2AZ1, H2AZ2, H2BC1, H2BC10, H2BC11,
H2BC12, H2BC13, H2BC14, H2BC15, H2BC17, H2BC18, H2BC21, H2BC26, H2BC3, H2BC4, H2BC5, H2BC6, H2BC7, H2BC8, H2BC9, H2BW1, H2BW2, H3-3A, H3-3B, H3-4, H3-5, H3C1, H3C10, H3C11, H3C12,
H3C15, H3C2, H3C3, H3C4, H3C6, H3C7, H3C8, H4C1, H4C11, H4C12, H4C13, H4C14, H4C15, H4C16, H4C2, H4C3, H4C4, H4C5, H4C6, H4C7, H4C8, H4C9, HAND2, HASPIN, HAT1,
HDAC1, HDAC2, HDAC8, HELB, HELLS, HIC1, HIRA, HJURP, HLCS, HMBOX1, HMG20B, HMGA1, HMGA2, HMGB1, HMGB2, HMGB3, HMGB4, HMGN1, HMGN2, HMGN3, HMGN4, HMGN5, HNRNPC, HNRNPK, HORMAD1,
HORMAD2, HP1BP3, HR, HSF1, HSPA2, HTRA2, HUS1, HUS1B, ICE1, ICE2, IKZF1, IL33, INCENP, ING2, ING3, INO80, INO80B, INO80C, INO80E, INTS7, IPO4, IRAG2, IRF1, IRF4, ITGB3BP,
JMJD1C, JUN, JUNB, JUND, KANSL1, KASH5, KAT2A, KAT2B, KAT5, KAT6A, KAT6B, KAT8, KDM1A, KDM3A, KDM3B, KDM4A, KDM4C, KDM4D, KIF18A, KIF22, KIF2B, KIF2C, KIF4A, KIFAP3, KLF1,
KLF4, KLHDC3, KMT5A, KMT5B, KMT5C, KNL1, KNSTRN, KNTC1, L3MBTL1, LDB1, LIG4, LLPH, LOXL2, LRPPRC, LRWD1, MACROH2A1, MACROH2A2, MAD1L1, MAD2L1, MAEL, MAF, MAGED1, MAJIN, MAU2, MBD1,
MBD2, MBD3, MBD4, MBD5, MBD6, MCM10, MCM2, MCM3, MCM4, MCM5, MCM6, MCM7, MCMBP, MCRS1, MDC1, MEAF6, MECP2, MED1, MEF2A, MEIOB, MEN1, MIS12, MIS18A, MIS18BP1, MIXL1,
MKI67, MLH1, MLH3, MMS22L, MORF4L1, MPHOSPH10, MPHOSPH8, MRE11, MSH2, MSH3, MSH4, MSH5, MSH6, MTA2, MTBP, MUC1, MXD1, MYBL2, MYCN, MYOD1, NABP1, NABP2, NACC2, NASP, NAT10,
NBN, NCAPD2, NCAPD3, NCAPG, NCAPH, NCAPH2, NCOA1, NCOA3, NCOR1, NCOR2, NDC80, NDE1, NDEL1, NEDD4, NEIL1, NEK2, NFATC1, NFATC2, NFE2L2, NFRKB, NGDN, NHP2, NIFK, NIPBL, NOAZFP,
NOL6, NPM2, NR1D1, NR1H3, NR1H4, NRIP1, NSD1, NSD2, NSD3, NSFL1C, NSL1, NSMCE1, NSMCE2, NSMCE3, NSMCE4A, NSMF, NUCKS1, NUDCD2, NUF2, NUFIP1, NUMA1, NUP107, NUP133, NUP37, NUP43,
NUP85, NUSAP1, OIP5, ORC1, ORC2, ORC3, ORC4, ORC5, ORC6, P3H4, PADI2, PAFAH1B1, PARK7, PARP1, PARP3, PARPBP, PAWR, PAX6, PAXX, PBRM1, PBX4, PCGF2, PCNA, PDS5A, PDS5B,
PELP1, PES1, PHC2, PHF1, PHF12, PHF2, PHF6, PHOX2A, PHOX2B, PIF1, PINK1, PINX1, PIWIL2, PKHD1, PLCB1, PLK1, PLK2, PLK4, PMF1, PML, PMS1, POGZ, POLA1, POLA2, POLD1,
POLD3, POLD4, POLE, POLE2, POLE3, POLE4, POLG2, POLQ, POLR1G, POLR3D, POLR3G, POT1, POU4F1, PPARD, PPARGC1A, PPHLN1, PPP1CC, PPP1R10, PPP1R12A, PPP1R7, PPP2CA, PPP2CB, PPP2R1A, PPP2R5A, PPP2R5C,
PRDM7, PRDM9, PRIM1, PRKDC, PRM1, PRM2, PRM3, PRP4K, PRPF19, PSEN1, PSEN2, PSIP1, PTGES3, PUM3, PURA, PURB, RAD1, RAD17, RAD18, RAD21, RAD21L1, RAD50, RAD51, RAD51AP1, RAD51B,
RAD51C, RAD51D, RAD9A, RAD9B, RANGAP1, RARA, RARG, RASSF2, RB1, RBBP4, RBBP6, RBBP8, RBM19, RBMX, RCC1, RCC2, REC8, RECQL, RECQL5, RELA, REPIN1, RFC1, RFC2, RFC3, RFC4,
RFC5, RFX3, RGS12, RHNO1, RIF1, RING1, RNF138, RNF168, RNF169, RNF2, RNF20, RNF212, RNF212B, RNF40, RNF8, RPA1, RPA2, RPA3, RPA4, RRP1B, RRP8, RRS1, RSPH1, RUNX2, RUNX3,
RUVBL1, RUVBL2, RXRA, SALL1, SALL4, SAP130, SATB1, SCMH1, SCRT2, SEH1L, SEPTIN2, SEPTIN6, SEPTIN7, SETD1A, SETD1B, SETD2, SETD3, SETD7, SETDB1, SETDB2, SETMAR, SETX, SFPQ, SFR1, SGO1,
SGO2, SHPRH, SIN3A, SIN3B, SINHCAF, SIRT1, SIRT2, SIRT6, SIRT7, SKA1, SKA2, SKA3, SKIC3, SKIC8, SLF1, SLF2, SLX1A, SLX1B, SLX4, SMAD2, SMAD3, SMAD4, SMARCA2, SMARCA4, SMARCA5,
SMARCAD1, SMARCAL1, SMARCB1, SMARCC1, SMARCC2, SMARCD2, SMARCD3, SMARCE1, SMC1A, SMC1B, SMC2, SMC3, SMC4, SMC5, SMC6, SMCHD1, SMG6, SNAI2, SNW1, SOX18, SP1, SP100, SPAG5, SPATA22, SPC24,
SPC25, SPDL1, SPI1, SPIDR, SPO11, SPOUT1, SPRTN, SRF, SS18L1, SSB, SSRP1, STAG1, STAG2, STAG3, STAT1, STAT3, STAT6, STN1, STRA13, SUDS3, SUGT1, SUMO1, SUMO3, SUN2, SUPT16H,
SUPT6H, SUV39H1, SUV39H2, SUZ12, SWI5, SYCE1, SYCE1L, SYCE2, SYCE3, SYCP1, SYCP2, SYCP3, SYN1, TADA2A, TAF1, TAF4, TAF5, TAL1, TASOR, TBP, TBXT, TCF12, TCF3, TCF4, TCF7,
TCF7L2, TCP1, TELO2, TEN1, TEP1, TERB1, TERB2, TERF1, TERF2, TERF2IP, TERT, TEX11, TEX12, TEX14, TFIP11, TFPT, THAP7, THRB, TIMELESS, TINF2, TIPIN, TMPO, TNKS, TNKS2, TNP1,
TNP2, TNRC18, TONSL, TOP1, TOP1MT, TOP2A, TOP3A, TOP3B, TOP6BL, TOPBP1, TOX4, TP53, TP53BP1, TP63, TP73, TPR, TRAPPC12, TRIM24, TRIM28, TRNP1, TRPS1, TRRAP, TTC21B, TTK, TTN,
TUBG1, UBE2A, UBE2B, UBE2I, UBE2U, UBR2, UCHL5, UHRF2, UPF1, USP3, UTP4, UVRAG, UVSSA, VCP, WAPL, WBP2, WDR43, WDR81, WDR82, WRN, XPO1, XRCC2, XRCC3, XRCC5, XRCC6,
YY1, ZBED1, ZBTB18, ZBTB38, ZBTB4, ZC3H8, ZFR, ZMIZ2, ZMYND11, ZNF207, ZNF276, ZNF830, ZNHIT1, ZRANB3, ZSCAN4, ZW10, ZWILCH, ZWINT
